Gene list: MOS human kinase ARCHS4 coexpression
Species: Homo sapiens
Database: Enrichr library ARCHS4 Kinases Coexp
Set type: genes whose expression correlates most with the named gene across public RNA-seq samples
Resource: http://amp.pharm.mssm.edu/archs4

Genes (299):
C6orf52, AURKC, ACCSL, ABTB2, TNFSF12-TNFSF13, OTX2, MEIKIN, MED19, C5orf47, NLRP4, KIF4A, UNC13C, ACVR1B, SOCS7, MAP2K1, YWHAB, BOD1, TUBA1C, NLRP14, USP2, GGNBP2, ABCC6P1, TUBB8B, GNAT2, CH507-42P11.2,
NLRP5, KPNA7, DLGAP5, PRR15, GPR37, ZC2HC1B, RNF34, FAM228A, ZP1, SOX15, NAA11, CLEC10A, PABPN1L, SLC3A1, BAZ1A, TIAM1, SF3A3, UCMA, CHEK2P2, UBE2Q2, MIS18A, PWP1, DPPA3P2, TUBB7P, SPDYC,
STAG3, BTG4, SLC6A5, SLBP, RP11-341D18.2, EMX1, MTMR3, FRMD3, TACC3, PKD1L3, ARB2BP, CHAF1A, PNLDC1, TP53TG3B, TUBB8P11, PADI6, SH2D4B, CDCA2, PXK, DRC11, PCBP1, GRTP1, PARP12, TUBB8P10, PPP1R3D,
KHDC3L, TECTA, FBXW12, GABRR3, GGACT, DCDC2, NPC1, ZSWIM3, IL17B, IGSF10, CDK7, EBLN1, NLRP9, RP11-382M14.1, TOPAZ1, ESRP1, RPL19P11, BMP15, CNBD1, FKBP6, SAV1, OFD1, TAF3, MYO1H, DDX43,
DMRTB1, LRRC8B, SOHLH2, ALOXE3, LYAR, CPSF4L, TLE6, ZBTB49, GDF9, CCZ1B, HAP1, LRRC37A12P, RIIAD1, PCNA, IQUB, PTTG1, PAIP1, DNAH11, GRB7, ZAR1, CCZ1, MICAL2, PLEK2, SVOPL, SAXO1,
FAM222B, TUBB8P8, DNMT1, RBBP7, CCDC27, EIF4E1B, GOLGA2P8, PAXIP1, PCDH11X, TRPC7, CCDC25, ZNF155, RP11-697E2.12, PROSER1, PIWIL3, HPSE2, CFAP58, TAFA4, CCDC15, GNA14, TRIM77, GPR39, ABCB4, PRELID2, BMP6,
ZP2, SYTL3, PCP4L1, ZIM2, TUBB8P7, TP53TG3C, JARID2, TMEM252, NLRP11, EZHIP, DEPDC7, FAM220A, TUBB8, KCNK9, BAIAP2, ADAD1, WEE2, CCNB3, MKRN6P, DNAH10, IWS1, RIOK1, RP3-454G6.2, ZC3H18, TDRD1,
CPEB1, TUBBP5, ZNF618, CUL5, TULP3, CHEK1, TGM7, OOSP2, ASTL, ANKRD37, TUBA4B, ETFA, TUBB8P6, TPRXL, C19orf67, PRKAR2A, PDE8B, OOEP, LRRC17, SKP2, ASS1P11, MYLIP, ZP3, GTF2A1L, ADD3,
PCGF1, TUBB8P9, DPPA3, OOSP1, GEMIN5, C11orf40, C4orf50, RTP1, NANOS1, PDCL3, RP11-723O4.6, PRPF40A, OR8G3, TROAP, LDHAL6A, CLK3P2, MAJIN, RP3-468K18.7, DCP1A, BRPF1, KCTD5, SUPT20HL2, MAEL, BARD1, KLF11,
RP11-638I8.1, TCL1A, NLRP8, TRMT44, ZHX3, SIN3A, CIRSR, ZNF215, TFAP2D, PDE6C, CFAP96, RADIL, HIPK4, CCNP, REC114, SH2D4A, UNKL, ZP4, HSF2BP, PHF13, H1-1, NLRP13, SUGCT, ALAS1, RBM46,
SPDL1, MSRA, NPM2, CLOCK, RP11-215A19.2, TAX1BP1, PPRC1, TET3, RBMX2, ARMC2, CKS1B, EXOC3L2, EIF4ENIF1, SLC5A11, HPF1, RP1-253B10.1, SPATA2, TICRR, MELK, GNA11, RASL11A, RP11-529J17.3, KDM1B, HENMT1, ZNF840P,
TMEM131L, SKOR1, PPFIA1, MIXL1, GTF2B, HIC2, TENT4A, IPO8, NLRP2, NCAPD2P1, OR8G5, ZAR1L, CFAP298, HNRNPA1P8, SLC38A8, FAM13A, SLC4A7, DPPA5, ACTL8, AURKA, ENO1P3, PDPK2P, H1-8, CCDC73
